congenital myopathy 13
Xenopus tropicalis, Alliance of Genome Resources disease annotations

A congenital myopathy that is characterized by congenital weakness, arthrogryposis, cleft palate, ptosis, myopathic facies, short stature, kykphoscoliosis, talipes deformities and susceptibility to malignant hyperthermia provoked by anesthesia and that has material basis in homozygous mutation in the STAC3 gene on chromosome 12q13.

Identifier: DOID:0060346
Synonyms: Bailey-Bloch congenital myopathy; Baily-Bloch congenital myopathy; CMYO13; CMYP13; congenital myopathy cleft palate and malignant hyperthermia; congenital myopathy, with cleft palate and malignant hyperthermia
Parent terms: is a autosomal recessive disease; is a congenital myopathy; is a cleft palate; is a malignant hyperthermia
Evidence codes: IEA electronic annotation

Associated genes (1):
- stac3 (SH3 and cysteine rich domain 3): implicated via orthology, IEA based on STAC3 (Hsa), stac3 (Dre)
